Gene list: positive regulation of anion transport
Species: Homo sapiens
Database: Harmonizome dataset GO Biological Process Annotations
Link: http://amigo.geneontology.org/amigo/term/GO:1903793
Set type: biological process
Association: gene-biological process associations from curated gene annotations
Measurement: association by literature curation

Genes (49):
ABCA7, ACSL6, APOE, ASPNAT, ATP8A1, ATP8A2, AVP, AVPR1A, CFTR, CHRNB2, CLTRN, CXCL12, CYP4A11, CYP4F2, DPYSL2, DRD2, DRD4, EDN1, ERFE, GDNF, GRIK1, HTR6, IL1B, MAP2K6, MAPK9,
MIF, NPY2R, OXT, P2RX4, P2RX7, PINK1, PLA2G10, PLA2G6, PLA2R1, PRELID1, PRKCD, RAB3B, RAB3GAP1, SLC34A1, SLC6A1, SNX4, TACR2, TCAF1, TNFRSF11A, TNFSF11, TRH, TRIAP1, VAMP7, VAMP8
